Organism: Homo sapiens
Source: miEAA, miRTarBase mature

microRNAs (10):
hsa-miR-100-5p, hsa-miR-107, hsa-miR-1244, hsa-miR-186-5p, hsa-miR-335-5p, hsa-miR-4477a, hsa-miR-455-3p, hsa-miR-551b-5p, hsa-miR-652-3p, hsa-miR-744-5p

microRNA set: SAT1
